Gene set: Brain - Amygdala Female 40-49
Species: Homo sapiens
Database: Enrichr library GTEx Tissues V8 2023
Set type: genes expressed above or below average in a tissue or tissue sample
Resource: https://gtexportal.org/home/

Up-regulated or higher (100):
- ACBD7 (acyl-CoA binding domain containing 7)
- ADCY8 (adenylate cyclase 8)
- AGAP1 (ArfGAP with GTPase domain, ankyrin repeat and PH domain 1)
- AK5 (adenylate kinase 5)
- ALDH7A1 (aldehyde dehydrogenase 7 family member A1)
- AMZ1 (archaelysin family metallopeptidase 1)
- APC (APC regulator of Wnt signaling pathway)
- AQP4 (aquaporin 4)
- ATOH7 (atonal bHLH transcription factor 7)
- ATP6V1H (ATPase H+ transporting V1 subunit H)
- B3GAT1 (beta-1,3-glucuronyltransferase 1)
- BCAN (brevican)
- BRINP2 (BMP/retinoic acid inducible neural specific 2)
- CAMK2A (calcium/calmodulin dependent protein kinase II alpha)
- CAMK2N1 (calcium/calmodulin dependent protein kinase II inhibitor 1)
- CDH20 (cadherin 20)
- CDH4 (cadherin 4)
- CDH9 (cadherin 9)
- CPE (carboxypeptidase E)
- CPLX2 (complexin 2)
- CPNE6 (copine 6)
- CSPG5 (chondroitin sulfate proteoglycan 5)
- CT45A2 (cancer/testis antigen family 45 member A2)
- CT45A7 (cancer/testis antigen family 45 member A7)
- CTNNA2 (catenin alpha 2)
- CTNND2 (catenin delta 2)
- DCLK2 (doublecortin like kinase 2)
- DCSTAMP (dendrocyte expressed seven transmembrane protein)
- DEAF1 (DEAF1 transcription factor)
- DOK6 (docking protein 6)
- ELFN2 (extracellular leucine rich repeat and fibronectin type III domain containing 2)
- ENC1 (ectodermal-neural cortex 1)
- EPHA5 (EPH receptor A5)
- ERC2 (ELKS/RAB6-interacting/CAST family member 2)
- ETNPPL (ethanolamine-phosphate phospho-lyase)
- FAM171B (family with sequence similarity 171 member B)
- FBXO2 (F-box protein 2)
- GABRA2 (gamma-aminobutyric acid type A receptor subunit alpha2)
- GAREM2 (GRB2 associated regulator of MAPK1 subtype 2)
- GNG2 (G protein subunit gamma 2)
- GPM6A (glycoprotein M6A)
- GRIA1 (glutamate ionotropic receptor AMPA type subunit 1)
- HEPACAM (hepatic and glial cell adhesion molecule)
- HPCAL4 (hippocalcin like 4)
- HSD11B1L (hydroxysteroid 11-beta dehydrogenase 1 like)
- IDS (iduronate 2-sulfatase)
- KCNH3 (potassium voltage-gated channel subfamily H member 3)
- KCNK4 (potassium two pore domain channel subfamily K member 4)
- KCNN1 (potassium calcium-activated channel subfamily N member 1)
- KCTD4 (potassium channel tetramerization domain containing 4)
- LHX2 (LIM homeobox 2)
- MAPK3 (mitogen-activated protein kinase 3)
- MAPK8IP2 (mitogen-activated protein kinase 8 interacting protein 2)
- MEIS3 (Meis homeobox 3)
- MMD (monocyte to macrophage differentiation associated)
- MT3 (metallothionein 3)
- MYRIP (myosin VIIA and Rab interacting protein)
- NCAM2 (neural cell adhesion molecule 2)
- NCAN (neurocan)
- NCS1 (neuronal calcium sensor 1)
- NECAB2 (N-terminal EF-hand calcium binding protein 2)
- NKAIN4 (sodium/potassium transporting ATPase interacting 4)
- NPAS3 (neuronal PAS domain protein 3)
- NPTXR (neuronal pentraxin receptor)
- NR2E1 (nuclear receptor subfamily 2 group E member 1)
- NRG3 (neuregulin 3)
- NTRK2 (neurotrophic receptor tyrosine kinase 2)
- OCM (oncomodulin)
- OPRK1 (opioid receptor kappa 1)
- PACSIN1 (protein kinase C and casein kinase substrate in neurons 1)
- PALM (paralemmin)
- PLPPR4 (phospholipid phosphatase related 4)
- PTPRZ1 (protein tyrosine phosphatase receptor type Z1)
- RAPGEF4 (Rap guanine nucleotide exchange factor 4)
- RASL10A (RAS like family 10 member A)
- RTP5 (receptor transporter protein 5 (putative))
- SCD5 (stearoyl-CoA desaturase 5)
- SHANK1 (SH3 and multiple ankyrin repeat domains 1)
- SLC17A7 (solute carrier family 17 member 7)
- SLC18B1 (solute carrier family 18 member B1)
- SLC1A2 (solute carrier family 1 member 2)
- SLC1A3 (solute carrier family 1 member 3)
- SLC30A3 (solute carrier family 30 member 3)
- SLC38A8 (solute carrier family 38 member 8)
- SMOX (spermine oxidase)
- SOX2 (SRY-box transcription factor 2)
- STON2 (stonin 2)
- STOX1 (storkhead box 1)
- STUM (stum, mechanosensory transduction mediator homolog)
- SYN2 (synapsin II)
- SYTL5 (synaptotagmin like 5)
- TFAP2D (transcription factor AP-2 delta)
- TFPT (TCF3 fusion partner)
- TNR (tenascin R)
- TSPOAP1 (TSPO associated protein 1)
- TTC9B (tetratricopeptide repeat domain 9B)
- TTYH1 (tweety family member 1)
- UCMA (upper zone of growth plate and cartilage matrix associated)
- UNC13C (unc-13 homolog C)
- YWHAH (tyrosine 3-monooxygenase/tryptophan 5-monooxygenase activation protein eta)
